embryonic pattern specification (GO:0009880)
Drosophila melanogaster, FlyEnrichr library GO Biological Process GeneRIF

Set type: genes linked to the term through PubMed papers that mention both

Genes (11):
AstA, Capa, Dh31, Dll, dpp, en, ey, nub, Scr, wg, wit
